# plasma membrane protein complex (GO:0098797)

Organism: Homo sapiens
Source: miEAA, GO Annotations indirect mature

microRNAs (137):
hsa-miR-31-5p, hsa-miR-6721-5p, hsa-miR-548z, hsa-miR-6127, hsa-miR-192-5p, hsa-miR-1972, hsa-miR-4723-5p, hsa-miR-18a-5p, hsa-miR-4276, hsa-miR-206, hsa-miR-519e-5p, hsa-miR-6793-3p, hsa-miR-15a-5p, hsa-miR-4499, hsa-miR-6133, hsa-miR-4789-3p, hsa-miR-545-3p, hsa-miR-7110-3p, hsa-miR-1249-5p, hsa-miR-29a-3p, hsa-miR-6873-3p, hsa-miR-27b-3p, hsa-miR-4779, hsa-miR-3150b-3p, hsa-miR-6079,
hsa-miR-23a-3p, hsa-miR-183-5p, hsa-miR-4681, hsa-miR-3942-3p, hsa-miR-346, hsa-miR-515-5p, hsa-miR-548h-3p, hsa-miR-548bb-3p, hsa-miR-320a-3p, hsa-miR-6129, hsa-miR-6870-5p, hsa-miR-4775, hsa-miR-335-5p, hsa-miR-423-5p, hsa-miR-6866-3p, hsa-miR-4742-3p, hsa-miR-9-5p, hsa-miR-188-5p, hsa-miR-6130, hsa-miR-665, hsa-miR-607, hsa-miR-769-3p, hsa-miR-215-5p, hsa-miR-100-5p, hsa-miR-4768-3p,
hsa-miR-484, hsa-miR-1303, hsa-miR-3941, hsa-miR-6817-5p, hsa-miR-4756-5p, hsa-miR-603, hsa-miR-6511a-5p, hsa-miR-3612, hsa-miR-151a-3p, hsa-miR-1236-3p, hsa-miR-4784, hsa-miR-1827, hsa-miR-6817-3p, hsa-miR-4266, hsa-miR-943, hsa-miR-548as-3p, hsa-miR-942-5p, hsa-miR-5007-5p, hsa-miR-5197-5p, hsa-miR-133a-3p, hsa-miR-519d-5p, hsa-miR-4536-5p, hsa-miR-6729-3p, hsa-miR-5100, hsa-miR-4727-5p,
hsa-miR-1-3p, hsa-miR-5088-3p, hsa-miR-4716-3p, hsa-miR-134-5p, hsa-miR-5695, hsa-miR-4769-3p, hsa-miR-4689, hsa-miR-362-3p, hsa-miR-34a-5p, hsa-miR-4538, hsa-miR-205-5p, hsa-miR-8485, hsa-miR-6833-3p, hsa-miR-1245b-3p, hsa-miR-186-5p, hsa-miR-6511b-5p, hsa-miR-338-5p, hsa-miR-5190, hsa-miR-27b-5p, hsa-miR-128-3p, hsa-miR-548d-3p, hsa-miR-4722-5p, hsa-miR-548ac, hsa-miR-129-5p, hsa-miR-218-5p,
hsa-miR-1910-3p, hsa-miR-590-3p, hsa-miR-6858-5p, hsa-miR-7154-3p, hsa-miR-4695-5p, hsa-miR-3118, hsa-miR-7853-5p, hsa-miR-4739, hsa-miR-6771-3p, hsa-miR-4510, hsa-miR-5698, hsa-miR-375-3p, hsa-miR-195-5p, hsa-miR-421, hsa-miR-324-5p, hsa-miR-7111-5p, hsa-miR-6797-5p, hsa-miR-6857-3p, hsa-miR-663a, hsa-miR-6811-5p, hsa-miR-4768-5p, hsa-miR-96-5p, hsa-miR-1321, hsa-miR-765, hsa-miR-329-3p,
hsa-miR-3671, hsa-miR-6794-5p, hsa-miR-6515-3p, hsa-miR-4294, hsa-miR-650, hsa-let-7b-5p, hsa-miR-4453, hsa-miR-105-5p, hsa-miR-877-3p, hsa-miR-32-5p, hsa-miR-132-3p, hsa-miR-155-5p
